Organism: Mus musculus
Source: miEAA, GO Annotations indirect mature

microRNAs (24):
- mmu-miR-296-5p
- mmu-miR-466f-3p
- mmu-miR-139-5p
- mmu-miR-467f
- mmu-miR-493-3p
- mmu-miR-546
- mmu-miR-34b-5p
- mmu-miR-466c-3p
- mmu-miR-5114
- mmu-miR-107-3p
- mmu-miR-377-3p
- mmu-miR-672-3p
- mmu-miR-490-3p
- mmu-miR-134-5p
- mmu-miR-195a-5p
- mmu-miR-669c-3p
- mmu-miR-470-5p
- mmu-miR-5133
- mmu-miR-466p-3p
- mmu-miR-3089-5p
- mmu-miR-3475-3p
- mmu-miR-466b-3p
- mmu-miR-466q
- mmu-miR-122-5p

microRNA set: cell dedifferentiation (GO:0043697)
